Gene list: PMC9536535-pgen.1010189.s003.xlsx-S3A Table-Total HITS Up Down Regulated By Each ORF In THP-1 Cells
Species: Homo sapiens
Database: Enrichr library Rummagene signatures
Study: PMC9536535
Set type: gene sets mined from supplementary tables of open-access papers
Resource: https://rummagene.com/

Labelled up (725):
AADAT, ABCB4, ABCG1, ABHD4, ABLIM2, ACP5, ACSL1, ACSM3, ACVRL1, ADAM28, ADAMDEC1, ADAMTS15, ADAMTS4, ADCY6, ADGRE1, AGAP1, AGER, AK5, AKR1C1, AKR1C2, AKR1C3, AKR1C4, ALDH1A1, ALDOC, AMOTL2,
AMT, AMY1A, AMY1B, AMY1C, AMY2A, AMY2B, ANG, ANKRD37, AP1S2, APOL1, APOL2, APOL3, APOL4, AQP1, AQP3, ARHGAP22, ARHGAP24, ARHGAP31, ARID5B, ARL4C, ARMCX5-GPRASP2, ARPIN, ARRDC3, ARTN, ASB2,
ATP10A, AXL, BAMBI, BANK1, BATF2, BCL2A1, BCL3, BEND5, BIRC3, BMI1, BMPER, BORCS8-MEF2B, BRICD5, BTC, C1QA, C1QC, C2, C3, C3AR1, C5AR1, CACNA1A, CADM1, CALHM6, CAMKV, CBR3,
CBS, CCDC62, CCK, CCL18, CCL2, CCL24, CCL3, CCL3L1, CCL3L3, CCL4, CCL4L1, CCL4L2, CCL8, CCN2, CCNO, CCPG1, CD101, CD14, CD180, CD209, CD274, CD33, CD40, CD53, CD79A,
CD83, CD84, CD86, CD9, CDC42EP1, CDKN1A, CEACAM1, CEACAM5, CEACAM6, CEACAM7, CECR2, CFAP126, CFB, CFP, CHPF, CHST2, CIART, CIITA, CITED1, CKAP4, CLDN10, CLDN7, CLEC10A, CLEC2L, CLEC4G,
CLEC5A, CLSTN2, CMPK2, CMTM1, CMTM8, CMYA5, CNR1, CNTF, CNTNAP1, COL27A1, COMMD3-BMI1, CPXM1, CRACR2B, CRIM1, CRIP2, CSF1, CSRP2, CST7, CTTN, CXCL10, CXCL11, CXCR3, CYBB, CYP19A1, CYTIP,
DBNDD1, DDIT4, DDX60, DHRS3, DHX58, DLK2, DLL1, DLL4, DLX3, DMPK, DMTN, DOK4, DPEP1, DTX3, DTX4, DUSP1, DUSP16, DUSP4, DUSP8, DYRK3, DZANK1, EBI3, ECSCR, EDNRB, EEF1A2,
EFHD1, EFNA3, EGFL8, EGLN3, EGR1, EGR2, EGR3, EGR4, EIF2AK2, ELOVL3, EMP1, ENHO, ENPP2, EOMES, EPAS1, EPB41L3, EPS8L2, EPSTI1, ETV4, ETV5, EYA1, F2R, F2RL3, FABP6, FAM135B,
FAM163A, FAM229B, FCER1G, FCER2, FGL2, FIGN, FOXO6, FXYD1, FXYD6, FXYD6P3, GABBR2, GALR2, GAS7, GATD3, GBP1, GBP2, GBP3, GDF15, GDPD1, GDPD3, GEM, GHRL, GLDN, GLT1D1, GMPR,
GNMT, GPNMB, GPR141, GPR158, GPR18, GPR183, GPR27, GPR3, GPR35, GPR84, GPRASP2, GPX8, GRIA3, GRM1, GSG1L, H1-5, H2AC4, H2AC8, H2BC18, HBEGF, HELZ2, HERC6, HESX1, HFE, HIVEP1,
HK3, HLA-DMB, HLA-DQA1, HLA-DQA2, HLA-DRA, HMOX1, HNRNPU, HOXB13, HP, HPR, HSD17B14, HSF4, HSPB7, HTR7, HTRA3, ICAM1, ID1, IFI27, IFI27L1, IFI27L2, IFI30, IFI35, IFI44, IFI44L, IFIH1,
IFIT1, IFIT1B, IFIT2, IFIT3, IFITM1, IFITM2, IFITM3, IGF2BP3, IGFBP3, IGLON5, IGSF6, IKZF3, IL10RA, IL16, IL17RE, IL18R1, IL18RAP, IL1B, IL1RN, IL21R, IL2RB, IL2RG, IL4I1, IL7R, INA,
IQGAP2, IRAK2, IRF7, ISG15, ISG20, ITGA1, ITGAL, ITGB1BP2, IZUMO2, JMJD7-PLA2G4B, JUP, KALRN, KCNA3, KCND2, KCNE1, KCNH2, KCNJ2, KCNN1, KCNS3, KCTD15, KIRREL2, KIT, KLF2, KRT17, LAG3,
LAMB2, LAMB3, LAMP3, LARP6, LDLRAD3, LDLRAD4, LFNG, LGALS3BP, LGMN, LHPP, LILRA1, LILRA2, LILRA3, LILRA4, LILRA6, LILRB1, LILRB2, LILRB5, LIMS2, LOXHD1, LPO, LPXN, LRP1, LRRC24, LRRC26,
LRRC3B, LRRC61, LSP1, LTB, LY6E, LY75, LY75-CD302, LY96, LYPD5, LYZ, MAFB, MAFF, MAML2, MAP1B, MARCHF1, MCUB, MDFI, MEF2B, MEOX2, MESP2, MGLL, MICOS10-NBL1, MMP25, MMP9, MNDA,
MPEG1, MS4A3, MSC, MSRB3, MSS51, MST1, MST1L, MT3, MTCL3, MTSS1, MUC1, MX1, MX2, MYO15B, MYO1B, MYO1G, MYOF, NAB2, NBL1, NCAM1, NCOA7, NECAB2, NFE2, NFE2L3, NFKB2,
NFKBIZ, NIM1K, NKAIN1, NLRC4, NLRP1, NPFF, NPTX1, NPW, NPY, NR4A1, NR4A2, NRG4, NRP2, NT5E, NT5M, NTSR1, NUDT4, NXPH4, OAS1, OAS2, OAS3, OASL, OLAH, OLFML3, ONECUT2,
OR2W3, ORM1, ORM2, OSCAR, OSGIN1, OSR2, OTOA, OVOL2, OXCT2, P2RX7, P3H3, PABPC1L, PAQR6, PARP12, PARP14, PARP9, PAX5, PCDH20, PCDH7, PCGF2, PCK2, PCOLCE2, PDCD1LG2, PDE4B, PDGFA,
PDGFRL, PDK4, PDPN, PEX5L, PGA3, PGA4, PGA5, PHLDA1, PHTF1, PIERCE2, PILRB, PIM1, PIP5K1B, PITPNC1, PLA2G1B, PLA2G2D, PLA2G4B, PLA2G4C, PLA2G7, PLD3, PLEKHA4, PLEKHA6, PLEKHG5, PLEKHO1, PLPP1,
PLPP2, PLSCR3, PLXNC1, PNOC, POLR2J, POLR2J2, POLR2J3, PPARG, PPM1M, PPM1N, PPP1R3C, PRAM1, PRG2, PRLR, PROK2, PRR18, PRR7, PRRT4, PRSS27, PSG1, PSG3, PSG4, PSG6, PSG7, PSG8,
PSG9, PTCD1, PTCHD4, PTCRA, PTGDS, PTGER1, PTGER2, PTGIR, PTPN6, PTX3, PYHIN1, QRFPR, RAB27B, RAB36, RAMP2, RAPGEF4, RASGRP3, RASGRP4, RASL11A, RBM14, RBM14-RBM4, RBP7, RCAN1, REC8, RELB,
REPS2, RGL1, RGS1, RGS2, RGS22, RHEBL1, RHOB, RIGI, RIN3, RNASE4, RNASE6, RND3, RNF144B, RNF208, RPE65, RSAD2, S100A1, S100A10, S100A8, S100A9, SAMD14, SAMD9L, SAPCD1, SEC14L2, SEC31B,
SELENBP1, SELENOM, SELENOP, SEMA6A, SEMG1, SEMG2, SEPTIN4, SERPINB10, SERPING1, SERPINI1, SESN3, SGK1, SGSH, SHC2, SIGLEC1, SIGLEC10, SIGLEC11, SIGLEC16, SIGLEC24P, SIGLEC6, SIGLECL1, SIM1, SIX2, SLAMF8, SLAMF9,
SLC12A7, SLC12A8, SLC16A10, SLC16A9, SLC17A7, SLC22A4, SLC25A41, SLC2A14, SLC2A3, SLC2A6, SLC37A2, SLC3A2, SLC40A1, SLC44A2, SLC45A3, SLC47A1, SLC47A2, SLC4A4, SLC6A8, SLC6A9, SLC7A10, SLC7A11, SLCO4C1, SLITRK5, SMAGP,
SOCS1, SOCS2, SOCS3, SORT1, SP110, SPACDR, SPAG4, SPATA31A1, SPATA31A3, SPATA31A5, SPATA31A6, SPATA31A7, SPATA31C1, SPATA31C2, SPATA31E1, SPOCK1, SPRY1, SPRY4, SRD5A1, ST6GALNAC3, ST8SIA6, STAP1, STAT1, STAT4, STIMATE,
STRA6, SULT1B1, SULT2B1, SYCE1L, SYN3, SYNPO2, SYT6, TAGAP, TAL2, TBC1D10C, TBC1D30, TBX15, TBX6, TBXAS1, TCEA3, TCF15, TCF23, TDO2, TERT, TFPI, TGFB1I1, TGFB2, TICAM2, TIMP3, TIPE3,
TLE6, TLR1, TLR6, TLR7, TLR8, TM6SF1, TMCC3, TMEM119, TMEM156, TMEM171, TMEM176A, TMEM176B, TMEM255A, TMEM255B, TMEM273, TMEM45A, TMEM71, TMPRSS9, TMTC2, TNF, TNFAIP3, TNFAIP6, TNFRSF12A, TNFSF12, TNFSF12-TNFSF13,
TNIK, TNNI2, TNNI3, TNS2, TP53INP2, TP63, TPD52L1, TPTE, TPTE2, TRIB1, TRIB3, TRIM69, TRPM8, TSLP, TSPAN10, TTC32, TTC39B, TUBA1A, TUBB3, TWIST2, TYMP, UBE2L6, UCN, UGT3A1, UGT3A2,
UNC5C, UNCX, UPK3A, USP18, USP41P, UST, VAT1L, VCAN, VEGFA, VEGFC, VIM, VIT, VSIG4, WIPI1, WNT7B, WNT9A, XAF1, YPEL3, ZC3H12C, ZDHHC19, ZFP36L1, ZMYND10, ZNF334, ZNF358, ZNF366
